# MP:0002865 increased growth rate

Organism: Mus musculus
Source: Enrichr library MGI Mammalian Phenotype 2017
Set type: genes associated with a phenotype

Genes (11):
Acss1, Arhgef28, Col1a1, Eif2ak4, Esr1, Il1r1, Itpr3, Lep, Nlgn3, Socs2, Tg
